Organism: Xenopus laevis
Source: Gene Ontology annotations
Aspect: biological process
Evidence codes: IEA electronic annotation

Genes annotated directly (2):
- amd1.L (adenosylmethionine decarboxylase 1 L homeolog): acts upstream of or within, IEA
- amd1.S (adenosylmethionine decarboxylase 1 S homeolog): acts upstream of or within, IEA

GO term: spermidine biosynthetic process
The chemical reactions and pathways resulting in the formation of spermidine, N-(3-aminopropyl)-1,4-diaminobutane.
Identifier: GO:0008295
Synonyms: spermidine anabolism; spermidine biosynthesis; spermidine formation; spermidine synthesis
Parent terms: is a polyamine biosynthetic process; is a spermidine metabolic process
